Gene list: PMC3470785-NIHMS377161-supplement-14.pdf-50-ZNF263 ZNF263
Species: Homo sapiens
Database: Enrichr library Rummagene transcription factors
Study: PMC3470785
Set type: gene sets mined from supplementary tables of open-access papers
Resource: https://rummagene.com/

Genes (25):
ADCY7, ARHGEF17, BUB1B, CTSO, DEXI, DLGAP5, DPP4, EMP3, ERCC1, GADD45A, GCA, HMGB3, LLGL2, LMOD1, MPHOSPH6, PDE4B, PPFIBP1, PPRC1, PUM3, RARA, SKIC2, TBCE, TCF4, TDG, UTP18
